X-linked myopathy with excessive autophagy
Homo sapiens, Alliance of Genome Resources disease annotations

A myopathy that is characterized by childhood onset of progressive muscle weakness and atrophy primarily affecting the proximal muscles in males between 5 and 10 years old, has material basis in mutation in the VMA21 gene on chromosome Xq28.

Identifier: DOID:0050760
Synonyms: MEAX; XMEA
Parent terms: is a X-linked recessive disease; is a myopathy
Evidence codes: IAGP association of genotype and phenotype; IEA electronic annotation

Associated genes (1):
- VMA21 (vacuolar ATPase assembly factor VMA21): implicated via orthology, IEA based on VMA21 (Sce) | implicated, IAGP
